Organism: Arabidopsis thaliana
Source: Gene Ontology annotations
Aspect: biological process
Evidence codes: IMP mutant phenotype

Genes annotated directly (7):
- AT4G18570 (Tetratricopeptide repeat (TPR)-like superfamily protein): acts upstream of or within, IMP PMID:31198941; IMP PMID:31623377 | involved in, IMP PMID:35975703
- BPEp: acts upstream of or within, IMP PMID:16902407
- FOP1 (O-acyltransferase (WSD1-like) family protein): acts upstream of or within, IMP PMID:23314942
- PFS2 (Homeodomain-like superfamily protein): acts upstream of or within, IMP PMID:15659481
- RAC3 (RAC-like 3): acts upstream of or within, IMP PMID:31623377
- ROP2 (RHO-related protein from plants 2): acts upstream of or within, IMP PMID:31623377
- SPK1 (guanyl-nucleotide exchange factors;GTPase binding;GTP binding protein): acts upstream of or within, IMP PMID:31623377

Further genes annotated to more specific terms (3):
PAPS1, PTL, ROXY1

GO term: petal morphogenesis
The process in which the anatomical structures of the petal are generated and organized.
Identifier: GO:0048446
Parent terms: is a floral organ morphogenesis; part of petal development
Child terms with annotated genes: petal formation (2); establishment of petal orientation (1)
